zymogen activation
Nakaseomyces glabratus CBS 138, Gene Ontology annotations

The proteolytic processing of an inactive enzyme to an active form.

Identifier: GO:0031638
Synonyms: zymogen activation by proteolytic cleavage
Parent terms: is a protein processing
Aspect: biological process
Evidence codes: IEA electronic annotation

Genes annotated directly (1):
- CAGL0B03619g: acts upstream of or within, IEA
